Organism: Homo sapiens
Source: GenCC gene-disease validity submissions

Genes (1):
- RAF1 (Raf-1 proto-oncogene, serine/threonine kinase): limited (autosomal dominant, Ambry Genetics); strong (autosomal dominant, Labcorp Genetics (formerly Invitae)) PMID:24777450; strong (autosomal dominant, PanelApp Australia) PMID:17603482 PMID:17603483

Disease: dilated cardiomyopathy 1NN
Identifier: MONDO:0014396
